calcinosis
Mus musculus, Mouse Genome Informatics, Mammalian Phenotype annotations of single-gene genotypes

pathologic deposition of calcium salts in tissues

Identifier: MP:0003195
Parent terms: is a abnormal calcium ion homeostasis

Genes whose perturbation gives this phenotype (8):
- Abcc6 (ATP-binding cassette, sub-family C member 6): Abcc6<tm1Jfk>/Abcc6<tm1Jfk> PMID:16135817; Abcc6<tm1Jfk>/Abcc6<tm1Jfk> PMID:28592560
- Casr (calcium-sensing receptor): Casr<Nuf>/Casr<Nuf> PMID:15347804
- Enpp1 (ectonucleotide pyrophosphatase/phosphodiesterase 1): Enpp1<ttw>/Enpp1<ttw> PMID:7344126; Enpp1<asj>/Enpp1<asj> PMID:25479107; Enpp1<asj-2J>/Enpp1<asj-2J> PMID:25479107; 1 more
- Fshr (follicle stimulating hormone receptor): Fshr<tm1Saco>/Fshr<tm1Saco> PMID:11459817
- Galnt3 (polypeptide N-acetylgalactosaminyltransferase 3): Galnt3<tcal>/Galnt3<tcal> PMID:22912827
- Kl (klotho): Kl<kl>/Kl<kl> PMID:9363890; Kl<ecalc1>/Kl<ecalc1> PMID:25860694; Kl<ecalc2>/Kl<ecalc2> PMID:25860694
- Nt5e (5' nucleotidase, ecto): Nt5e<tm1Lft>/Nt5e<tm1Lft> PMID:28592560
- Sod2 (superoxide dismutase 2, mitochondrial): Sod2<tm1Cje>/Sod2<tm1Cje> PMID:7493016
